Disease: X-linked spermatogenic failure 4
Species: Caenorhabditis elegans
Database: Alliance of Genome Resources disease annotations
Description: A spermatogenic failure characterized by azoospermia or oligoasthenoteratozoospermia that has material basis in hemizygous mutation in the GCNA gene on chromosome Xq13.1.
Identifier: DOID:0070595
Synonyms: SPGFX4
Parent terms: is a X-linked monogenic disease; is a spermatogenic failure
Evidence codes: IEA electronic annotation

Associated genes (1):
- gcna-1 (Germ cell nuclear acidic-1 protein): implicated via orthology, IEA based on GCNA (Hsa)
